kcnmb4
Homo sapiens, Harmonizome dataset GeneRIF Biological Term Annotations

potassium channel subfamily M regulatory beta subunit 4. MaxiK channels are large conductance, voltage and calcium-sensitive potassium channels which are fundamental to the control of smooth muscle tone and neuronal excitability. MaxiK channels can be formed by 2 subunits: the pore-forming alpha subunit and the modulatory beta subunit. The protein encoded by this gene is an auxiliary beta subunit which slows activation kinetics, leads to steeper calcium sensitivity, and shifts the voltage range of current activation to more negative potentials than does the beta 1 subunit. [provided by RefSeq, Jul 2008] (NCBI Entrez Gene Database, 27345)

Set type: biological term
Association: gene-biological term associations from literature-supported statements describing functions of genes
Measurement: association by literature curation

Genes (2):
KCNMB2 KCNMB4
